Phenotype: decreased histone H3-K9 dimethylation at rDNA during vegetative growth
Species: Schizosaccharomyces pombe
Database: PomBase single-locus phenotype annotations
Description: A cellular process phenotype observed in the vegetative growth phase of the life cycle in which the dimethylation of lysine at position 9 of histone H3 at ribosomal DNA occurs to a lower extent than normal.
Identifier: FYPO:0005867
Synonyms: decreased histone H3 K9 dimethylation at rDNA during vegetative growth; decreased histone H3-K9 dimethylation at ribosomal DNA during vegetative growth; decreased histone H3K9 dimethylation at rDNA during vegetative growth; decreased histone H3K9me2 at rDNA during vegetative growth; decreased histone lysine H3 K9 dimethylation at rDNA during vegetative growth; reduced histone H3-K9 dimethylation at rDNA during vegetative growth
Parent terms: is a decreased histone H3-K9 dimethylation during vegetative growth

Genes whose perturbation gives this phenotype (1):
- hsp90 (Hsp90 chaperone): hsp-tev-2 (fusion_or_chimera, Not assayed or wild type, reporter gene assay) PMID:32499408
